# lateral mesodermal cell differentiation

Organism: Danio rerio
Source: FishEnrichr library Phenotype GeneRIF Predicted zscore
Set type: genes predicted for the term from their co-expression with genes already linked to it

Genes (104):
- gar1 (GAR1 ribonucleoprotein)
- id1 (inhibitor of DNA binding 1, HLH protein)
- fgf10a (fibroblast growth factor 10a)
- myf5 (myogenic factor 5)
- nog1 (noggin 1)
- psenen (presenilin enhancer, gamma-secretase subunit)
- lft1 (lefty1)
- gsc (goosecoid)
- cers2b (ceramide synthase 2b)
- tbxta (T-box transcription factor Ta)
- gpc4 (glypican 4)
- gata6 (GATA binding protein 6)
- irx7 (iroquois homeobox 7)
- kri1 (KRI1 homolog)
- ephb4b (eph receptor B4b)
- sae1 (SUMO1 activating enzyme subunit 1)
- kif7 (kinesin family member 7)
- pbx4 (pre-B-cell leukemia transcription factor 4)
- ccndx (cyclin Dx)
- bms1 (BMS1 ribosome biogenesis factor)
- her1 (hairy-related 1)
- gata5 (GATA binding protein 5)
- cxcl12b (C-X-C motif chemokine ligand 12b)
- chrd (chordin)
- ssrp1a (structure specific recognition protein 1a)
- ism1 (isthmin 1)
- smarca4a (SWI/SNF related BAF chromatin remodeling complex subunit ATPase 4a)
- nucleolin (nucleolin multifunctional protein)
- sox32 (SRY-box transcription factor 32)
- pax3b (paired box 3b)
- fgf8a (fibroblast growth factor 8a)
- selenoh (selenoprotein H)
- hdac1 (histone deacetylase 1)
- crabp2b (cellular retinoic acid binding protein 2, b)
- akap12b (A-kinase anchoring protein 12b)
- pes1 (pescadillo ribosomal biogenesis factor 1)
- dpy30 (dpy-30 histone methyltransferase complex regulatory subunit)
- dvl2 (dishevelled segment polarity protein 2)
- hes3 (hes family bHLH transcription factor 3)
- msgn1 (mesogenin 1)
- hoxd4a (homeobox D4a)
- olig4 (oligodendrocyte transcription factor 4)
- fgf24 (fibroblast growth factor 24)
- snai1b (snail family zinc finger 1b)
- dld (deltaD)
- wnt3a (wingless-type MMTV integration site family, member 3A)
- cdx4 (caudal type homeobox 4)
- ednraa (endothelin receptor type Aa)
- ruvbl2 (RuvB-like AAA ATPase 2)
- rbm24a (RNA binding motif protein 24a)
- lft2 (lefty2)
- foxc1a (forkhead box C1a)
- mespba (mesoderm posterior ba)
- qkia (QKI, KH domain containing, RNA binding a)
- yap1 (Yes1 associated transcriptional regulator)
- fzd7b (frizzled class receptor 7b)
- cdx1a (caudal type homeobox 1a)
- rax (retina and anterior neural fold homeobox)
- lamb1a (laminin subunit beta 1a)
- ybx1 (Y box binding protein 1)
- arf1 (ARF GTPase 1)
- dlx3b (distal-less homeobox 3b)
- fgf3 (fibroblast growth factor 3)
- meox1 (mesenchyme homeobox 1)
- otx2a (orthodenticle homeobox 2a)
- nrarpa (NOTCH regulated ankyrin repeat protein a)
- dkk1b (dickkopf WNT signaling pathway inhibitor 1b)
- hoxb1a (homeobox B1a)
- hes6 (hes family bHLH transcription factor 6)
- efnb2b (ephrin B2b)
- alcamb (activated leukocyte cell adhesion molecule b)
- hspb1 (heat shock protein family B (small) member 1)
- nop10 (NOP10 ribonucleoprotein homolog (yeast))
- foxi1 (forkhead box i1)
- wnt5b (wingless-type MMTV integration site family, member 5b)
- fbl (fibrillarin rRNA 2'-O-methyltransferase)
- her8a (hairy-related 8a)
- fzd7a (frizzled class receptor 7a)
- etv4 (ETS variant transcription factor 4)
- snai1a (snail family zinc finger 1a)
- bmp2b (bone morphogenetic protein 2b)
- tbx16l (T-box transcription factor 16, like)
- greb1 (growth regulating estrogen receptor binding 1)
- sfrp1a (secreted frizzled-related protein 1a)
- etv5b (ETS variant transcription factor 5b)
- six1b (SIX homeobox 1b)
- znfl1 (zinc finger-like gene 1)
- rad51 (RAD51 recombinase)
- her2 (hairy-related 2)
- cyp26a1 (cytochrome P450 family 26 subfamily A member 1)
- gata2a (GATA binding protein 2a)
- elavl1a (ELAV like RNA binding protein 1a)
- ror2 (receptor tyrosine kinase-like orphan receptor 2)
- nom1 (nucleolar protein with MIF4G domain 1)
- pcdh18b (protocadherin 18b)
- her7 (hairy and enhancer of split related-7)
- nkx2.7 (NK2 transcription factor related 7)
- smo (smoothened, frizzled class receptor)
- igf2bp1 (insulin like growth factor 2 mRNA binding protein 1)
- ripply1 (ripply transcriptional repressor 1)
- apela (apelin receptor early endogenous ligand)
- hey1 (hes related family bHLH transcription factor with YRPW motif 1)
- cdkn1ca (cyclin dependent kinase inhibitor 1Ca)
- snu13b (SNU13 homolog, small nuclear ribonucleoprotein b (U4/U6.U5))
